Organism: Homo sapiens
Source: miEAA, GO Annotations indirect mature

microRNAs (54):
hsa-miR-124-3p, hsa-miR-1258, hsa-miR-128-3p, hsa-miR-1293, hsa-miR-181b-5p, hsa-miR-1915-3p, hsa-miR-195-5p, hsa-miR-200c-3p, hsa-miR-2115-3p, hsa-miR-216a-3p, hsa-miR-221-5p, hsa-miR-2277-3p, hsa-miR-26b-5p, hsa-miR-29a-3p, hsa-miR-30a-3p, hsa-miR-3120-3p, hsa-miR-3151-5p, hsa-miR-3185, hsa-miR-3190-3p, hsa-miR-335-5p, hsa-miR-342-5p, hsa-miR-346, hsa-miR-3681-3p, hsa-miR-3918, hsa-miR-4302,
hsa-miR-4433b-3p, hsa-miR-4447, hsa-miR-4472, hsa-miR-4483, hsa-miR-449a, hsa-miR-4512, hsa-miR-4651, hsa-miR-4664-5p, hsa-miR-4685-5p, hsa-miR-491-5p, hsa-miR-542-3p, hsa-miR-6077, hsa-miR-608, hsa-miR-660-3p, hsa-miR-6737-5p, hsa-miR-6742-5p, hsa-miR-6747-5p, hsa-miR-6764-5p, hsa-miR-6770-5p, hsa-miR-6791-3p, hsa-miR-6796-5p, hsa-miR-6812-5p, hsa-miR-6819-5p, hsa-miR-6829-3p, hsa-miR-6837-5p,
hsa-miR-7-5p, hsa-miR-7854-3p, hsa-miR-8073, hsa-miR-876-3p

microRNA set: elastic fiber (GO:0071953)
